Organism: Homo sapiens
Source: Harmonizome dataset GO Biological Process Annotations 2025
Set type: biological process
Association: gene-biological process associations from curated gene annotations
Measurement: association by literature curation

Genes (43):
ACTL6A, ACTR5, ACTR8, BUB1, CENPV, EID3, HDAC8, INO80, INO80B, INO80C, INO80D, INO80E, LIG4, LMNA, MAPT, MCRS1, MYC, NFRKB, NSMCE1, NSMCE2, NSMCE3, NSMCE4A, RB1, RMI2, RUVBL1,
RUVBL2, SETMAR, SHCBP1L, SLF1, SLF2, SMC5, SMC6, SMG1, SMG5, SMG6, TERF2, TERF2IP, TFPT, UCHL5, UPF1, XRCC5, YLPM1, YY1

Set: regulation of chromosome organization
Any process that modulates the frequency, rate or extent of a process involved in the formation, arrangement of constituent parts, or disassembly of a chromosome. (Gene Ontology, GO_0033044)
Link: http://amigo.geneontology.org/amigo/term/GO:0033044
